Organism: Mus musculus
Source: Enrichr library MGI Mammalian Phenotype 2017
Set type: genes associated with a phenotype

Genes (30):
- Atp2b2 (ATPase, Ca++ transporting, plasma membrane 2)
- Cdkn2d (cyclin dependent kinase inhibitor 2D)
- Col11a2 (collagen, type XI, alpha 2)
- Col4a3 (collagen, type IV, alpha 3)
- Col4a4 (collagen, type IV, alpha 4)
- Emx2 (empty spiracles homeobox 2)
- Fgfr3 (fibroblast growth factor receptor 3)
- Gabra5 (gamma-aminobutyric acid type A receptor subunit alpha 5)
- Gabrb2 (gamma-aminobutyric acid type A receptor subunit beta 2)
- Gabrb3 (GABRB3, gamma-aminobutyric acid type A receptor subunit beta 3)
- Gata3 (GATA binding protein 3)
- Gjb6 (gap junction protein, beta 6)
- Idua (iduronidase, alpha-L)
- Igf1 (insulin-like growth factor 1)
- Ildr1 (immunoglobulin-like domain containing receptor 1)
- Kcnma1 (potassium large conductance calcium-activated channel, subfamily M, alpha member 1)
- Kcnq4 (potassium voltage-gated channel, subfamily Q, member 4)
- Large1 (LARGE xylosyl- and glucuronyltransferase 1)
- Psap (prosaposin)
- Ndp (Norrie disease (pseudoglioma) (human))
- Ngfr (nerve growth factor receptor (TNFR superfamily, member 16))
- Pou3f4 (POU domain, class 3, transcription factor 4)
- Scarb2 (scavenger receptor class B, member 2)
- Slc12a6 (solute carrier family 12, member 6)
- Slc17a8 (solute carrier family 17 (sodium-dependent inorganic phosphate cotransporter), member 8)
- Slc19a2 (solute carrier family 19 (thiamine transporter), member 2)
- Slc26a4 (solute carrier family 26, member 4)
- Slc44a2 (solute carrier family 44, member 2)
- Synj2 (synaptojanin 2)
- Thrb (thyroid hormone receptor beta)

Gene list: MP:0004740 sensorineural hearing loss
